Factor: ets-7 (ETS domain-containing protein ets-7)
Species: Caenorhabditis elegans
Database: GTRD 18.06
Method: at least one ChIP-seq meta-cluster of the factor in the promoter, -1000 to +100 bp from the transcription start site

Bound genes (88):
21ur-13979, atad-3, atx-2, B0495.9, C01C4.5, C02F12.t1, C04A11.t1, C04G6.12, C09E7.7, C10C6.8, C14F11.14, C16C10.4, C33G3.12, C33G3.t2, C41C4.11, C41C4.15, C41C4.9, C42D8.14, C42D8.t1, C51F7.3, C51F7.4, cfim-2, chst-1, D1046.11, D1046.6,
D1046.t1, dnj-28, ears-2, ecps-1, eel-1, F15G9.8, F15G9.t1, F15G9.t2, F32E10.10, F36H1.17, gap-3, H09I01.2, H09I01.4, idhg-1, K01G5.10, K06A4.13, K06A4.t1, K12H4.5, K12H4.6, lev-9, M01F1.9, mir-51, mir-52, mlcd-1, mom-1,
mrps-28, mrt-2, nrde-2, plrg-1, rnf-121, rpl-3, sre-1, sre-23, srpr-2.2, supr-1, T02E1.9, T03F7.14, T03F7.8, T06C12.16, T07H6.t2, T13C5.6, tasp-1, uncp-18, W03C9.9, W05B2.8, Y23H5B.10, Y23H5B.7, Y37A1B.332, Y37A1B.333, Y37A1B.335,
Y37A1B.336, Y37A1B.337, Y43F8C.22, Y46G5A.7, Y46G5A.8, ZK265.10, ZK484.10, ZK484.9, ZK563.8, ZK563.t1, ZK643.9, ZK994.7, ZK994.t2
